Disease: digitotalar dysmorphism
Species: Homo sapiens
Database: GenCC gene-disease validity submissions
Identifier: MONDO:0015240

Genes (6):
- MYH3 (myosin heavy chain 3): supportive (autosomal dominant, Orphanet) PMID:23401156
- TNNT3 (troponin T3, fast skeletal type): supportive (autosomal dominant, Orphanet) PMID:23401156
- NALCN (sodium leak channel, non-selective): supportive (autosomal dominant, Orphanet) PMID:25683120
- TPM2 (tropomyosin 2): supportive (autosomal dominant, Orphanet) PMID:23401156
- MYBPC1 (myosin binding protein C1): supportive (autosomal dominant, Orphanet) PMID:20045868
- TNNI2 (troponin I2, fast skeletal type): supportive (autosomal dominant, Orphanet) PMID:23401156
